Organism: Homo sapiens
Source: Gene Ontology annotations
Aspect: biological process
Evidence codes: IBA biological aspect of ancestor; IEA electronic annotation; ISS sequence or structural similarity

Genes annotated directly (2):
- CLRN2 (clarin 2): involved in, ISS
- TPRN (taperin): involved in, ISS; IBA; IEA

GO term: stereocilium maintenance
The organization process that preserves a stereocilium in a stable functional or structural state.
Identifier: GO:0120045
Parent terms: is a cellular component maintenance; is a inner ear receptor cell stereocilium organization
